Disease: retinitis pigmentosa 72
Species: Xenopus laevis
Database: Alliance of Genome Resources disease annotations
Description: A retinitis pigmentosa that has material basis in mutation in the ZNF408 gene on chromosome 11p11.
Identifier: DOID:0110395
Synonyms: RP72
Parent terms: is a autosomal recessive disease; is a retinitis pigmentosa
Evidence codes: IEA electronic annotation

Associated genes (1):
- znf408.S (zinc finger protein 408 S homeolog): implicated via orthology, IEA based on ZNF408 (Hsa)
